# membrane depolarization during bundle of His cell action potential

Organism: Rattus norvegicus
Source: Gene Ontology annotations
Aspect: biological process
Evidence codes: ISO sequence orthology; ISS sequence or structural similarity

The process in which bundle of His cardiac muscle cell membrane potential changes in the depolarizing direction from the negative resting potential towards the positive membrane potential that will be the peak of the action potential.

Genes annotated directly (3):
- Cacna2d1 (calcium voltage-gated channel auxiliary subunit alpha2delta 1): involved in, ISO
- Scn5a (sodium voltage-gated channel alpha subunit 5): involved in, ISS; ISO
- Trpm4 (transient receptor potential cation channel, subfamily M, member 4): involved in, ISO

Identifier: GO:0086048
Synonyms: membrane depolarization during bundle of His cardiac muscle cell action potential
Parent terms: is a membrane depolarization during cardiac muscle cell action potential; part of bundle of His cell action potential
